biofilm matrix disassembly
Homo sapiens, Gene Ontology annotations

A process that results in the disassembly of a biofilm matrix.

Identifier: GO:0098786
Parent terms: is a extracellular matrix disassembly; is a biofilm matrix organization
Aspect: biological process
Evidence codes: IDA direct assay

Genes annotated directly (1):
- CTSG (cathepsin G): involved in, IDA PMID:32995850
